# TG(18:3(6Z,9Z,12Z)/14:1(9Z)/22:5(4Z,7Z,10Z,13Z,16Z))

Organism: Homo sapiens
Source: Harmonizome dataset HMDB Metabolites of Enzymes
Set type: metabolite
Association: protein-metabolite associations by manual literature curation
Measurement: association by literature curation

Genes (34):
- APOA1 (apolipoprotein A1)
- APOA4 (apolipoprotein A4)
- APOA5 (apolipoprotein A5)
- APOB (apolipoprotein B)
- APOC3 (apolipoprotein C3)
- APOE (apolipoprotein E)
- CD36 (CD36 molecule (CD36 blood group))
- CEL (carboxyl ester lipase)
- CES1 (carboxylesterase 1)
- CETP (cholesteryl ester transfer protein)
- CPT1A (carnitine palmitoyltransferase 1A)
- CPT1B (carnitine palmitoyltransferase 1B)
- CPT2 (carnitine palmitoyltransferase 2)
- DGAT1 (diacylglycerol O-acyltransferase 1)
- DGAT2 (diacylglycerol O-acyltransferase 2)
- LIPA (lipase A, lysosomal acid type)
- LIPC (lipase C, hepatic type)
- LIPE (lipase E, hormone sensitive type)
- LIPF (lipase F, gastric type)
- LIPG (lipase G, endothelial type)
- LPL (lipoprotein lipase)
- MGLL (monoglyceride lipase)
- MOGAT1 (monoacylglycerol O-acyltransferase 1)
- MOGAT2 (monoacylglycerol O-acyltransferase 2)
- MOGAT3 (monoacylglycerol O-acyltransferase 3)
- MTTP (microsomal triglyceride transfer protein)
- P4HB (prolyl 4-hydroxylase subunit beta)
- PLB1 (phospholipase B1)
- PNLIP (pancreatic lipase)
- PNLIPRP1 (pancreatic lipase related protein 1)
- PNLIPRP2 (pancreatic lipase related protein 2 (gene/pseudogene))
- PNPLA3 (patatin like domain 3, 1-acylglycerol-3-phosphate O-acyltransferase)
- PNPLA4 (patatin like domain 4, phospholipase and triacylglycerol lipase)
- SLC27A1 (solute carrier family 27 member 1)

Link: http://www.hmdb.ca/metabolites/HMDB52949
